# positive regulation of neurotrophin TRK receptor signaling pathway (GO:0051388)

Organism: Homo sapiens
Source: miEAA, GO Annotations indirect mature

microRNAs (1):
- hsa-miR-183-5p
